# GDP phosphatase activity

Organism: Bos taurus
Source: Gene Ontology annotations
Aspect: molecular function
Evidence codes: IBA biological aspect of ancestor; IEA electronic annotation; ISS sequence or structural similarity

Catalysis of the reaction: GDP + H2O = GMP + phosphate.

Genes annotated directly (6):
- ENTPD1 (ectonucleoside triphosphate diphosphohydrolase 1): enables, ISS; IBA; IEA
- ENTPD2 (ectonucleoside triphosphate diphosphohydrolase 2): enables, IBA
- ENTPD3 (ectonucleoside triphosphate diphosphohydrolase 3): enables, IBA
- ENTPD5 (ectonucleoside triphosphate diphosphohydrolase 5 (inactive)): enables, ISS; IBA; IEA
- ENTPD6 (ectonucleoside triphosphate diphosphohydrolase 6): enables, IEA
- ENTPD8 (ectonucleoside triphosphate diphosphohydrolase 8): enables, IBA

Identifier: GO:0004382
Synonyms: guanosine diphosphatase activity; guanosine-diphosphatase activity
Parent terms: is a nucleoside diphosphate phosphatase activity
